GO term: cellular response to manganese ion
Species: Sus scrofa
Database: Gene Ontology annotations
Description: Any process that results in a change in state or activity of a cell (in terms of movement, secretion, enzyme production, gene expression, etc.) as a result of a manganese ion stimulus.
Identifier: GO:0071287
Synonyms: cellular response to manganese
Parent terms: is a response to manganese ion; is a cellular response to metal ion
Aspect: biological process
Evidence codes: IEA electronic annotation

Genes annotated directly (2):
- ATP13A2 (ATPase cation transporting 13A2): involved in, IEA
- LRRK2 (leucine rich repeat kinase 2): involved in, IEA
